Gene list: terminals
Species: Homo sapiens
Database: Harmonizome dataset GeneRIF Biological Term Annotations
Set type: biological term
Association: gene-biological term associations from literature-supported statements describing functions of genes
Measurement: association by literature curation

Genes (35):
SLC8A3 NMNAT2 SLC1A2 TPRG1L ESR2 PPT1 CHGA TRPM1 NCAM1 DAG1 SLC8A2 SYN1 TRPA1 SNCA DISC1 TRPV1 CALB2 SLC32A1 MAPT DTNBP1 CNR1 SOD1 SLC6A3 GRIA2 CACNA2D1
SLC8A1 APP SLC6A1 HCRT CADM1 S100A1 CACNA1A BACE1 P2RY1 RAB3B
